# Lymphangioleiomyomatosis

Organism: Homo sapiens
Source: Enrichr library DisGeNET
Set type: genes associated with a disease
Resource: https://www.disgenet.org

Genes (62):
ACE AGT ANXA6 BSG CALM1 CALM2 CALM3 CCL2 CD44 CXCL5 DDR1 DDR2 DES EGF EPHB2 EPO ESR1 FOSL1 GJA1 GPNMB HES1 HIF1A HMGA2 IFNA1 IFNA13
IGF1 JAG2 LMNA MAPK1 MIR21 MMP1 MMP14 MMP2 MMP7 MTOR PARP1 PDGFC PDPN PLAU PLF PLG PMEL PRL PTGS2 REN RPS6 RPS6KB1 SERPINE1 SLC12A3 SMN1
SMN2 SPP1 SRF STAT3 TESC TIMP3 TNF TNFRSF11B TSC1 TSC2 UBASH3B VEGFD
